Organism: Homo sapiens
Source: Harmonizome dataset GO Biological Process Annotations 2015
Set type: biological process

Genes (1):
- BDNF (brain derived neurotrophic factor)

Gene set: response to fluoxetine
Any process that results in a change in state or activity of a cell or an organism (in terms of movement, secretion, enzyme production, gene expression, etc.) as a result of a fluoxetine stimulus. Fluoxetine increases the extracellular level of the neurotransmitter serotonin by inhibiting its reuptake into the presynaptic cell, increasing the level of serotonin available to bind to the postsynaptic receptor. (Gene Ontology, GO_0014076)
Link: http://amigo.geneontology.org/amigo/term/GO:0014076
